Organism: Caenorhabditis elegans
Source: WormBase phenotype annotations

Genes whose perturbation gives this phenotype (9):
- drh-3 (Helicase ATP-binding domain-containing protein): (RNAi) WBPaper00031021
- clk-2 (Telomere length regulation protein clk-2): (allele) WBPaper00031868; (RNAi) WBPaper00031021
- akap-17A (RRM domain-containing protein): (RNAi) WBPaper00031021
- gid-7 (CTLH domain-containing protein;WD_REPEATS_REGION domain-containing protein): (RNAi) WBPaper00024874
- chk-1 (Serine/threonine-protein kinase chk-1): (RNAi) WBPaper00024874; (RNAi) WBPaper00031253
- rad-51 (DNA repair protein RAD51 homolog): (RNAi) WBPaper00004767
- gen-1 (GEN1 Holliday junction resolvase homolog): (RNAi) WBPaper00036708
- fem-3 (Sex-determination protein fem-3): (allele) WBPaper00035521
- hus-1 (Checkpoint protein): (RNAi) WBPaper00031021

Phenotype: DNA damage checkpoint variant
Mitotic cells exhibit variations in the execution of cell-cycle arrest in response to DNA damage.
Identifier: WBPhenotype:0000741
Parent terms: is a cell stress response variant; is a cell cycle variant
